# negative regulation of double-strand break repair

Organism: Sus scrofa
Source: Gene Ontology annotations
Aspect: biological process
Evidence codes: IEA electronic annotation

Any process that stops, prevents or reduces the frequency, rate or extent of double-strand break repair.

Genes annotated directly (2):
- RNF169 (ring finger protein 169): involved in, IEA
- TWIST1 (twist family bHLH transcription factor 1): involved in, IEA

Further genes annotated to more specific terms (27):
ABL1, CGAS, FANCB, FBH1, FIGNL1, FIRRM, HELB, HMGA2, HSF1, KAT5, KLHL15, KMT5A, MAD2L2, MAGEF1, MRE11, PLK1, PMCH, POLQ, RADX, RIF1, SENP3, SHLD1, SHLD2, SHLD3, SMCHD1,
TP53BP1, UBQLN4

Identifier: GO:2000780
Parent terms: is a negative regulation of DNA repair; is a regulation of double-strand break repair
Regulates: negatively regulates double-strand break repair
Child terms with annotated genes: negative regulation of double-strand break repair via homologous recombination (24); negative regulation of double-strand break repair via nonhomologous end joining (3)
